Althete's foot
Homo sapiens, Enrichr library PheWeb 2019

Set type: genes mapped to variants associated with a trait
Resource: http://pheweb.sph.umich.edu/

Genes (20):
- PDCL3 (phosducin like 3)
- CC2D2A (coiled-coil and C2 domain containing 2A)
- MIR646HG (MIR646 host gene)
- NRP1 (neuropilin 1)
- RPH3A (rabphilin 3A)
- TAFA5 (TAFA chemokine like family member 5)
- SRGAP3 (SLIT-ROBO Rho GTPase activating protein 3)
- KCNN2 (potassium calcium-activated channel subfamily N member 2)
- SAP18 (Sin3A associated protein 18)
- FRMD6 (FERM domain containing 6)
- NCALD (neurocalcin delta)
- LARGE1 (LARGE xylosyl- and glucuronyltransferase 1)
- PCSK9 (proprotein convertase subtilisin/kexin type 9)
- TMCO5A (transmembrane and coiled-coil domains 5A)
- RP5-1052I5.2
- BCL2L11 (BCL2 like 11)
- SOX13 (SRY-box transcription factor 13)
- MOCS2 (molybdenum cofactor synthesis 2)
- SNRNP48 (small nuclear ribonucleoprotein U11/U12 subunit 48)
- LATS2 (large tumor suppressor kinase 2)
